epithelial cell differentiation involved in prostate gland development
Mus musculus, Gene Ontology annotations

The process in which a relatively unspecialized cell acquires specialized features of an epithelial cell of the prostate gland.

Identifier: GO:0060742
Parent terms: is a developmental process involved in reproduction; is a epithelial cell differentiation; part of prostate gland development
Child terms with annotated genes: secretory columnal luminar epithelial cell differentiation involved in prostate glandular acinus development (4); squamous basal epithelial stem cell differentiation involved in prostate gland acinus development (2); epithelial cell maturation involved in prostate gland development (4)
Aspect: biological process
Evidence codes: IMP mutant phenotype; ISO sequence orthology

Genes annotated directly (5):
- Stat5a (signal transducer and activator of transcription 5A): acts upstream of or within, IMP (occurs in prostate epithelium; results in acquisition of features of epithelial cell) PMID:10908145
- Psap (prosaposin): acts upstream of or within, IMP (occurs in prostate epithelium; results in acquisition of features of epithelial cell) PMID:11105903
- Ctnnb1 (catenin beta 1): acts upstream of or within, IMP (occurs in prostate epithelium; results in acquisition of features of epithelial cell) PMID:12813461
- Ar (androgen receptor): acts upstream of or within, IMP (occurs in prostate epithelium; results in acquisition of features of epithelial cell) PMID:17652515
- Plaur (plasminogen activator, urokinase receptor): involved in, ISO

Further genes annotated to more specific terms (9):
- Esr2 (estrogen receptor 2 (beta))
- Fem1b (fem 1 homolog b)
- Fgfr2 (fibroblast growth factor receptor 2)
- Foxa1 (forkhead box A1)
- Hoxb13 (homeobox B13)
- Notch1 (notch 1)
- Rxra (retinoid X receptor alpha)
- Trp63 (transformation related protein 63)
- Wdr77 (WD repeat domain 77)
